regulation of alpha-beta T cell differentiation (GO:0046637)
Mus musculus, miEAA, GO Annotations indirect mature

microRNAs (6):
- mmu-miR-362-3p
- mmu-miR-466f-3p
- mmu-miR-466o-3p
- mmu-miR-329-3p
- mmu-miR-466m-3p
- mmu-miR-466i-3p
